Set: III (part 1 of 2)
Species: Homo sapiens
Database: Harmonizome dataset Allen Brain Atlas Adult Human Brain Tissue Gene Expression Profiles
Set type: tissue
Association: gene-tissue associations by differential expression of gene across tissues
Measurement: gene expression by microarray

High expression (1978):
ZNF555, SMPDL3B, JAML, INTS4P1, KRT34, ESPNL, INTS4P2, CPLX4, NRK, OIP5-AS1, MPV17L, AGFG2, CA8, MIS18A, FHIP1A, STK17B, METTL24, SFTPA1, BUB1B, HCG4, CLCNKA, SPTBN5, ATL2, UPP1, MBL1P,
PRSS33, TRIM67, LOC440461, RAB43, GDF15, LOC644135, ATP4A, SCLT1, ECHDC2, LOC554206, ATP8B4, MADCAM1, ZNF219, ATP2A3, C18orf15, KLHL34, SLC13A4, POLR1E, ENO3, COLQ, SNAI2, CHRNA6, GNG13, SLC46A2, BDKRB1,
C1orf162, SSPOP, APOA5, SPAG5, CSTF2, GPR180, SLC9A3-OT1, TFAP2A, RALGPS1, XIST, PPP1R17, GRIA4, CKMT1A, SMPDL3A, KRT24, SYNDIG1, HOMER3, KNG1, MIRLET7BHG, ARAP3, NGFR, SRFBP1, ZDHHC13, TRABD2B, MAP3K9,
BMS1P20, MARS2, FAAP20, RBFA, DUSP10, NAAA, TTC21B, ESYT3, MARK3, SPATA7, ERCC6L2-AS1, IGLL3P, PUDP, LGALS13, RFESD, ARHGEF33, CKMT1B, AQP7, SMG1P7, FGL2, WHAMM, PPP1R15B, NDUFA10, SCAND2P, KDF1,
VIT, LINC00029, CD70, TAGLN, ICMT-DT, TIMP4, WHAMMP3, KIF25, NBEA, BEST3, B3GALNT2, ZNF354B, CCDC85C, PGCKA1, SMTN, HGC6.3, LIN9, KCNJ13, VSIG8, ARHGEF39, TMEM51, ODF2, LSMEM1, IBSP, GUCA2B,
UBN2, ORAI3, CEP76, DENND5B, TMEM229B, DDX39B, EIF2S3, BCAT2, SNRPN, ZNF496, IFNE, BDKRB2, SPSB2, BARHL1, ATP8B2, LOC81691, WFIKKN2, ICMT, SLC35E4, ADAM9, TBL2, STGC3, TCAM1P, RPAP2, CYGB,
SDHA, LRWD1, CCDC110, FUT4, KRT31, C3orf18, MIR31HG, IL15, C1orf220, POLR2I, CNTN6, XKR8, C6orf141, RPL12, TCF15, LOXL2, TRDMT1, TBC1D31, SIPA1L3, CLMP, AP1S3, MSTN, LOC100128398, LPCAT4, PLEKHM1,
LINC00334, SNIP1, SUFU, TRMT9B, C5orf46, ALDOC, MYRFL, TUBE1, ZNG1E, KLC3, TRIM32, PDSS1, BCL2L15, ORAI2, CCNQP1, CBR3, OPLAH, PROCR, ATP7B, TMEM178A, SMIM8, LRRC47, TNRC6A, SCNN1G, MYCBP,
SYT14, MYL4, MASP2, HYAL1, LIN7A, H1-3, KRT10, CDK13, CA4, RPL35A, MNS1, PCP2, CASQ2, TRIM9, ALPI, RGPD1, PDLIM1, CCNA2, SLC25A41, CFAP298, LOC220729, LOC100128239, ANKRD23, SLC9A5, ZNF44,
RPL14, SLC27A2, PPP4C, SGCA, IGLL1, ZBTB38, ESPN, GPR174, TRPM7, MRPS5, PLEKHG5, SLC9D1, CALB1, MTERF4, CEP152, RPUSD2, CASP12, COMMD5, TRIM68, RPS24, PLAGL2, LRRC38, EPOR, IL37, FGF20,
LINC00312, RSKR, TNFSF9, DRICH1, LINS1, TMEM35B, LRRC37A4P, DDX31, GBGT1, GDPD1, SIDT1, ETV2, CTNNBIP1, PMPCB, TUB, CLEC11A, MARCO, RCOR3, ZDHHC2, POU5F2, GALNT12, QRICH2, FAM220A, KRT33B, ZNF706,
TMEM109, C10orf95, RPS4X, MRGPRF, BANK1, TRIM55, MPHOSPH9, SEPTIN7P9, SLC25A44, PCBP3, WIPI1, PCDHGB4, WTIP, SYNGR1, PCSK9, TMSB15A, MCF2L-AS1, SLC71A3P, PLA2R1, ADAT2, C1QTNF2, CDK16, PLG, LOC338667, SKOR1,
ZNF844, MPZL3, CCDC61, ZFYVE28, DDX11, RAD51AP2, TBC1D9, ATP23, IL11, ASGR1, MACO1, REV3L, LOC100131471, TIA1, IGFBP5, SNHG1, CES2, MAPKBP1, DCUN1D2, ZNF79, L2HGDH, VHRT, ZNF140, C12orf56, ZNF124,
AGL, SLC1A6, PRSS22, CDON, IPO5P1, LOC285074, GRID2, COLEC11, GARNL3, KLHL28, PCDHA9, THPO, SYT12, ZNF83, COIL, PARD6A, DNAJC3-DT, HIRA, ADAM22, GPR173, AFMID, DUS1L, COL21A1, STK17A, DNASE1L3,
SRD5A2, TMSB15B, CBS, INIP, MREG, DTYMK, SLC22A5, ZNF774, ELP6, GPHRB, SP9, FSD2, ZIM2, SIRAL2, PATJ, IREB2, PPCDC, RXFP4, LOC729732, PSMD6, RHBG, ARHGEF10L, INTS8, BGLAP, CSDC2,
ZNF91, SLC25A34, TMEM61, SLC25A27, CREBZF, IDI2, TSPAN1, MINDY2, ANKRD18B, ZBED4, SKI, SRRM2, MRPL58, COL6A1, RPS7, KCND2, TMEM237, PECR, GRM1, SLC26A2, TIMM9, RPL8, LOC391322, COQ9, ZFAND4,
ABCC5, SRGAP2C, TMEM74, LYSMD1, GNPNAT1, MRPL39, IGSF9B, SPATA9, STARD5, CAPN7, RPL34, COL4A2, DELE1, HMGN3, ALKBH3, ST20-AS1, MAP3K21, PPP1CC, MORN1, MKRN2, DNMT3B, ZNF836, HEATR3, FZD10-AS1, PCMTD1,
CCNG2, BIVM, BHLHE22, ZNF835, RRN3P3, RPS15, RHOF, C11orf52, COQ3, CAMK4, WFDC1, ALPL, HOXD9, RRN3P1, LIPJ, CHRD, EFCC1, HTR5A, ALDH1A2, LXN, SOX15, AREL1, PCF11, SMCP, MACROH2A2,
ZNRF3, ADAMTS2, MARCHF8, HSD17B11, RFC3, KRTAP10-3, FSTL5, LINC01003, CLDN18, FASTKD1, ZNF770, SUN1, U2SURP, CAPN15, LOC440180, RALGAPA1, PAPOLB, LINC01089, RALGAPA2, EPPK1, LOC728637, LIF, IP6K2, TAS2R31, LPL,
ALX3, TMCC1, P4HB, TMPRSS9, TDRD6, DNMBP, YEATS4, RPP14, SLC37A1, RAB23, ECI1, LINC00900, ANGPTL7, FAM117A, FAM131C, MOB3C, ASTE1, DPY19L2P4, HERPUD2, SHROOM3, RAB37, GALNT13, KDM4B, AMY2A, BRD1,
ZNF543, MTRF1, CHN2, GRM6, ADARB1, PTCD3, NTM, OSBPL2, POGLUT2, INSM1, RANBP10, LCN8, HDHD5-AS1, LOC100133091, ARHGAP9, PTPN2, MSRA, CUX1, TPRKB, LAX1, SLC24A5, TRIP11, RAB12, SLC45A1, LOC730268,
MAN1B1, AP5B1, TOB2, LAMC1, HP1BP3, CNPY1, POLR2H, LOC100130100, KCNK9, RNF148, RPL13P5, LONRF3, MAP3K14, FADS6, NR3C1, DCUN1D3, C1QTNF3, INPP5A, TRRAP, FAM156A, FLT3, AS3MT, SLC35F3, STXBP5L, RTEL1,
AMDHD1, PLA2G4D, KIR3DL3, PDCD6IPP2, NAXD, MMP9, NUP35, COMMD3, RPL13AP20, TTBK1, TNFRSF25, TMEM145, ZNF137P, CERKL, XYLB, ZNF491, FRG2C, CACNG2, ZNF132, BMP4, CENATAC, LAMC2, PMS1, LINC01530, KIAA0087,
BARHL2, SYNE4, CCSER1, MAP3K3, GCHFR, TAS2R30, SMARCB1, AGAP9, GIT2, DHRS13, LACTBL1, ALDH1A1, CES3, CMTM7, MKNK2, MAF, SLC36A1, TRAPPC2, MAPK9, LOC648771, BSDC1, GNE, NR2C1, ADAM11, INTS6L,
LOC114224, ZNF582, LOC100129138, EPB41, ROR1, FAM182A, PIK3R3, LOC440311, ABCD2, OR2C1, GTF3C4, IGF2BP2, EIF2B3, PRDM10, ZNF740, IBTK, TAS2R14, PTPN18, CLEC4G, OR2T27, CCDC81, DGCR5, AGO4, TSEN2, BCL6,
GLIS1, KLK8, KANSL1, SEPHS1P1, DNAJC4, AMH, SNHG29, LGALS12, ZNF747, ZFPM2, MTPAP, BNIPL, NFYC-AS1, LOC643201, LINC00473, CDC7, ZNF90, DISP2, ZNF599, PDLIM3, MIER3, JMJD1C, COA1, PDIK1L, SULT1A3,
HDAC8, IQUB, RPL4, AARS2, KCNV2, DYNAP, PURB, GIN1, NPIPB8, LINC01011, SH3GL2, RIPK3, XBP1, RADIL, ACAP1, MDGA1, HFM1, ARIH1, SMG1P1, CAPN14, CEP112, CCNB1IP1, GTPBP1, PRDX3, NCR3,
NSFP1, KLF9, EWSR1, NUP42, CCT4, LOC100132705, VARS2, DSCC1, HEATR4, GOLGA2P10, IQCN, RPL37A, SLC25A42, NYNRIN, RNF152, KIF18B, PRH1, LINC01205, LIMA1, CBLB, AOX1, SCX, LDLRAP1, CPEB4, TFB2M,
LHFPL6, ZNF14, ZNF493, ZNF446, ZNF250, BLM, AATF, SEC14L1, SPDYE5, PDZK1, EEF2K, CCNJ, AIP, KMT2E, RASGEF1C, CDK8, KIF2C, RBM14, SSU72, POLE3, YEATS2, ZNF823, ZIC2, CADPS2, ZAR1L,
CACNA2D2, ZNF205-AS1, ZNF180, CARD17P, AKAIN1, CHD1, SMIM20, LINC00667, BAZ1B, TAS2R5, ACSBG2, ZNF426, CPLANE1, ST20, CLCN2, AMY1B, SLC35A3, PHC2, NEUROD1, TLCD3B, SNRNP48, LATS2, NREP, LOC441728, BCAR1,
TIFA, BTBD3, MRNIP, PCDHA1, SCGN, MIDEAS, BMS1, CCDC59, CPVL, FAM106A, C8orf58, FAM76B, LOC728175, EPM2AIP1, SNHG28, S100A7, TRIM26, GABRA6, RSPO1, ZP3, DOP1B, ZC3H12A, ZNF692, PCDHGC4, LCAT,
FRMD8, DNAH11, STAG3L2, PIGZ, CLVS2, MSMP, RAB3IP, RAPGEF6, GUSB, DFFB, HKDC1, ZNF182, IRF6, RFX7, OGT, DGAT1, HILPDA, RBIS, GPR171, POPDC2, HDDC2, TARDBP, ING3, DENND6A, CEP85L,
MLH1, HSD17B13, SLC2A14, KDM6B, KCNK1, CASP6, ZNF696, NACA2, HACD1, TNF, ELK3, ZNF749, MTCL1, CLEC16A, TEFM, MSX2P1, CWC22, EVA1C, PRAG1, GNRH1, ZNF630, DCAF13P3, EMC9, TAF5, LCMT2,
DPM3, DGCR8, PLN, SEC31B, JADE1, FAM13A, EEF1AKMT2, HS3ST1, SAAL1, AAAS, FZD7, AMMECR1L, ITPR1, BBC3, ZIC4, AIFM1, CRLF3, CHRNB3, ARID3B, CBFA2T3, SRRM3, PDK1, KCTD14, IRS1, SLC33A1,
EDF1, IER3IP1, MCM8, LOC100134173, VWC2, NAALADL1, FAM110B, NOD1, PARP16, SNED1, ABHD14B, AFTPH, SLC4A5, JARID2, SRSF7, B4GALT4, ZNF354C, CAMK2N2, TINAGL1, MIR124-1HG, RRM2, ZNF257, ANAPC16, C15orf61, AVIL,
RLF, ZNF382, KCTD2, NRIP1, ZNF670, MED6, LOC284837, ZGLP1, LOC100288798, TFAM, ZNF785, CLK2P1, IFITM10, COG3, SLC19A2, H4C14, PHF20, MLLT10, ZNF660, CASP3, LOC256374, MTHFS, MAB21L4, OR8B12, COL8A2,
LINC01341, TRANK1, ZNF876P, MAP3K4, HNRNPD, SULT2B1, LOC442572, LOC90834, LOC100129104, UBE2C, ITGB1BP2, HNRNPM, NOVA1, CASP8AP2, KRT19, RNFT1, CATSPER2P1, LOC253842, MFHAS1, KLF13, TPTE2P1, SRSF10, GCOM1, PARL, FASTK,
CYP2E1, RFXAP, TLCD4, LHX1, PPARGC1B, ABCG4, ZC3H8, PCDHGA2, RPL5, SLC25A43, CDH22, FBXL5, INTS10, PUS7, SARM1, PAX2, ZNF322P1, SAV1, COQ10A, SMG1P5, GARIN5A, HPCAL1, CACNB4, MATCAP1, TTR,
PTEN, MEG3, RDM1, RAB27A, ILKAP, RBM12, LOC346329, CDKN2A, RRH, TMEM62, TMED4, PRSS55, ELL, PKD1, TUT4, CRYGS, UNC80, PCDHGB8P, ZFX, CLUH, SMC1A, ZNF385D, MTDH, CLIP1, KLHL3,
TENM1, SEC61A1, PCDHGA11, SMYD4, SLC39A1, SMG1, KLHL18, ASPSCR1, CD1B, FAM241B, CPAP, LIPI, RAD21, FLJ45513, CCDC144A, PCDHGB7, ZNF273, DPF3, LOC100130700, LOC729839, SIGLEC7, DDX27, MAML1, UBE2G2, HEXIM2,
MOGAT2, FAM25C, SLC41A3, TMEM63C, SCUBE2, LAMTOR5, FBXL12, PCDHGB6, CD164L2, RBL1, PLXDC1, PCDHB15, PHOSPHO2, TEX101, ZNF45, COL11A2, KCNJ12, KCNK17, FUT1, ALG6, ADAMDEC1, ZBTB34, ZNF547, VN1R1, FANCG,
POLR2D, RBM27, XPA, SAC3D1, POP1, CCDC148, LOC439933, EIF3D, LOC100147773, TLE2, STARD9, ELP4, LOC100287525, KLRG1, SHPRH, GABPB1-IT1, ICE2, ZBTB10, FDXR, KLRA1P, TRIR, AP1G2, PKLR, RPL23AP64, PLEKHH3,
NOC2L, THRAP3, DMTF1, PURG, ZNF154, LOC100133131, ALS2CL, JMJD7, MIER1, MED18, POLR3C, MAIP1, NARS2, RIC1, LOC338620, HELLS, STH, MXD4, TRMT61B, RPS3, SLC41A1, GFOD2, ZNF460, PUS3, ODF4,
KIN, EIF3E, BIRC5, PCGF3, LOC202181, GALNT7, ZNF528, PCDHA11, ST18, EML5, MYO19, GPSM1, CARD16, TAS2R43, C1orf56, ZNF287, ZNF561, PDCD7, DENND2B, HNRNPA3P1, TGM1, SNRNP35, ANP32AP1, EDEM2, DEPDC1,
KAZN, SULT1A2, CCL27, MIR4453HG, TLE5, RPL17, ANP32E, DEDD, SPOP, AASDH, TBCK, NXF1, ANO1, PPFIA4, YY2, ARNT, KCTD6, CDAN1, PANX2, TTC17, WASF3, ZBTB8A, LOC100506282, DAZAP1, PDE3B,
ACSF2, DDHD1, NSUN5P2, RTL1, MIX23, CCDC93, ACD, SLC38A9, ZSCAN23, ETV1, DGKG, TIMM23, RNF103, NXPH4, ZNF519, CADM3, ZNF329, MAGOHB, NUPR2, STMND1, ICA1L, TSTD2, ABHD18, RSBN1L, PHKG1,
FAM153B, TCF4, DAND5, NPIPB5, LOC649305, RPS11, ZDHHC21, RAVER2, GLCE, GPR137C, DIPK2A, NRXN2, AGBL3, SNHG8, RFC4, ZNF620, C5orf24, MGARP, DNASE1L2, SPOCK1, HIPK1, CNTRL, PIP5KL1, DUBR, ZNF782,
ZKSCAN4, ADAMTS18, PRRC1, LYST, TPTE2P6, CEP128, SRSF6, PIP4P2, ZSWIM9, HCG27, MCTP1, NOP14, FNDC5, SPPL2B, EXO5, LEKR1, SPIN3, NEUROG2, MROH1, INHA, GLCCI1, LRCH3, LENG8, HNRNPH3, LRRC45,
PDC, LINC00526, CTDSP1, CCNL2, NPRL2, KCNRG, CCT7, ZNF781, RSAD1, PDE12, ZNF280D, ATF6B, APMAP, PLGLB2, HGFAC, CA10, UBN1, SCAF8, TRPM3, TERF1, FRY, TCAIM, KIAA1586, CDR2L, C2orf15,
NAB1, SELENOO, PANK2, ZNF669, NPIPB15, RPL13, TMEM39A, CRHR1, SLC15A4, ALDH1L2, TPRA1, ZBED5, BCL2A1, SFPQ, F2, PIGS, LINC00115, GRK5, LIPG, IFFO2, RUMY4, GTF2A1, PABIR1, FABP7, SF3B3,
ARHGAP29, ZNF292, MAML2, GGA2, OSGEPL1, RPUSD3, VEGFD, EXPH5, RPL3, ARSG, ERP44, SFXN3, CIRBP, ZBTB18, ZNF738, IL11RA, NRG2, ZNF709, ULK3, ZNF525, ZC3H18, MRPS31, NSMAF, TMCO6, SNHG17,
COG6, ADGRF3, ITGA2B, ABCA7, HLA-DPB2, SPRR1A, DCAF8L2, ZNF468, STAG3L1, LRCH1, LOC100131289, GSE1, ZNF335, ERRFI1, SS18L1, SMDT1, PIWIL2, CDC26, TNRC6B, PCDHA5, PIGU, PHIP, SPAG1, NUDCD1, SND1-IT1,
LOC730153, YJU2, DCAF10, SETDB1, NUBP1, SPDYE1, CLYBL, SYF2, ZNF121, ZNF148, OR51G2, CFAP299, XKR7, HSD17B1, LOC100133299, ZNF268, H3-3A, NEMF, SSH1, LRRC37A16P, ATP6V1G2, BEND3P3, TRAPPC11, H2BC8, LGR6,
FKBP7, P3H4, TSNARE1, ATG4D, CNTLN, GABPB1-AS1, ANKS6, MOSPD3, NRIP3, NOL12, CD14, RAD52, GPLD1, PUS7L, RELN, GGT6, PCOLCE, LINC00615, AGO3, CRTAM, AOC2, PNRC1, PLK5, ARL17A, NAA60,
ATP13A3, METTL13, LOC151174, CLK4, KHNYN, PRSS30P, BIRC6, RBMX, PYM1, BDH1, GPR19, PARD6B, ZNF394, ZFP91, BRAT1, NEURL2, FPGS, SEL1L3, GP6, ZNF444, LAT, KPNA5, RIMS2, H1-10, TPR,
FAM185A, FKBP3, CYB5R4, LYPLA1, STEAP3, MED23, CALML4, NFATC3, GNL3L, H2BW2, ANK1, U2AF1, EEF1D, ZNF583, ITGA4, SH2D6, SMARCD2, MATCAP2, TAS2R45, RPS10, TAS2R10, UQCC4, ATP6V0A2, CGRRF1, ZDHHC18,
CICP26, LOC100287497, ACTL9, CRY1, CTRL, BEND7, ZNF343, LOC649294, ABHD14A, MINAR1, SYNE1, BBS10, COX19, HACL1, H2BC15, PURA, SLAIN2, JRK, SPATA20, TRMT11, POLE, STPG4, FANCM, RPL3P2, LOC150776,
RPL22L1, USP3, TSHZ1, TPCN1, PCGF2, RBM7, PLVAP, DXO, FBXO27, NAIP, PHTF1, SPACA6, ZNF136, TET1, ZNF638, OR2A12, GRIN2C, CPT1B, FEM1A, IRAK1BP1, CACNA1G, NFX1, ELL3, BRPF1, ADAMTS16,
TOR2A, ALG10B, PLCH2, RPL7, H4C1, MZF1, SUGT1P4-STRA6LP-CCDC180, PRIM1, MTFMT, PELI2, FCHO2, GOLGA8A, ADAMTS5, ANKRD28, CEMIP2, ANKAR, ANAPC10, AFG2B, LSM6, RIPPLY2, TIAL1, SASS6, CNOT6L, CARMIL1, CEP192,
LOC729409, ELF2, KRABD3, RIC3, ZNF445, ZC3H6, RRS1, KMT5C, HNRNPH1, FGF9, RPL13AP6, ZNF544, CALN1, LRRC37BP1, TMPO, SEMA4C, ITPRIPL1, TSTD3P, LNPEP, ATP11B, REPIN1, KIF13A, RBM39, POMT1, THOC3,
CBLN1, TBC1D2B, SPRY3, ZFC3H1, BLMH, RBFOX2, CCDC144NL, NMRK1, GNA11, TUBGCP6, MYT1, RPIA, EXOSC10, CCT2, P3H3, JAGN1, PKN1, ARMC8, ZNF57, PEX13, GNPAT, DANCR, REL, SOCS1, PMS2P10,
PSD3, ATAD2B, NXPH3, GPR68, NOP53, ZNF17, LINC02210, CCNI, CEP295, ELK4, PMS2, SEMA6C, ZNF776, PSMA1, LETM2, ZHX3, UBAC1, DENND4C, RYR1, CDK9, MAML3, FBXO4, HSF4, KCNC1, NOD2,
LINC01560, SRSF1, PLPP6, RAD23B, SCNM1, SETD6, SLC5A5, FLJ37201, COX20, PAXIP1-DT, HNRNPA0, ITFG2, AKAP8L, LEAP2, NUP107, ACO1, PER3, RPS3A, PCDHGB3, POLR1H, PPP4R3A, CRTC2, EGFL8, GOSR1, CIDEB,
ZNF202, KCNJ3, PSPN, SLF1, CELF1, SURF6, PRO2012, SMCHD1, TENT4A, APOO, ELMO3, PRSS1, SCN11A, ZIC1, METTL18, ZNF773, TNFRSF6B, NCK2, GALK1, ZNF28, PLPP5, PPIEL, H3P6, CEP44, FANCC,
ZCCHC8, C16orf86, ZNF521, MYCBPAP, LSM2, ST7L, PDXDC2P-NPIPB14P, ZNF589, NALF2, PLCXD3, SRGAP2, LRRC37A3, RPS15A, RBBP6, RPUSD4, GFOD3P, MAGEE2, RFWD3, TEPSIN, SLC2A11, USP33, ZNF552, MPP7, RORA, E4F1,
RBMY1A3P, IRF2BP1, DDX46, ST7-AS1, MUS81, LOC729222, OR1F1, PPWD1, HYLS1, GIPC3, HLTF, PCDHGA3, FAT2, KSR2, KDM2B, RBBP4, KCNAB3, CUL7, RNF115, PVALB, SLIRP-OT1, GFPT2, LOC100133315, PIGH, GPX7,
PCGF6, PKIB, GABRD, PIM1, LOC441268, FAM184A, GGT7, ZRANB2, SLC26A6, ZNF554, CD40, NDUFB11, RNF216P1, ABT1, IFT140, EIF3A, TOE1, POLH, NOXO1, ZDHHC7, PHAX, LOC441204, STAC3, NAA16, CCDC12,
SNHG10, METTL27, SKA2, SPHAR, TMEM120B, THAP2, LOC441722, INPP5J, NEIL1, NBEAL1, H1-2, LOC100289230, ACY1, H2AC21, NDRG3, ANKRD36C, MED7, RYK, ZNF212, TPCN2, PTPN20, NXT1, LIN7C, DNAAF2, GPR158,
MCRIP2, ZNF587, ZNF70, LINGO3, ZBTB46, PDPR, C17orf58, CGN, ANKK1, IL17RE, EIF4B, FZD6, CREB1, ASXL2, ALKBH4, ZNF415, CRIP3, LOC646127, IQSEC3, LOC730183, ZNF232, XRRA1, TOP3A, CRYZL1, HAUS8,
SLC10A5, ZNF251, DEPP1, PPP6R2, PMS2P3, FNBP4, GPRIN3, INPP5B, MEX3A, ANKS1A, MORC2-AS1, PCDHGB1, LYSMD3, BMS1P1, POLR1D, ZNF524, NRG4, ZNF267, RPL13AP5, SMNDC1, KRTAP12-2, LINC03124, PKNOX1, POU2F1, H2AC8,
USP28, TVP23C, IGBP1, H1-4, COL5A1, GRWD1, RNF183, RBM4, TSLIG3B, OPN1LW, TRA2A, CHD7, PCBP2, EIF1AX, RPL18AP3, PYGO1, EN2, IL20RA, TSC22D3, TP53TG3, UNC45A, SRSF11, CITED2, CDC23, MTSS1,
SPEN-AS1, TUG1, SNRPE, FAAP100, ATN1, SLC26A10P, GSDMB, PRIMPOL, CHRNE, JMJD7-PLA2G4B, ZNF433, PKMYT1, NUP85, RGS11, PDE9A, DIS3, SRRM4, SIRT1, DOT1L, ZNF677, OGFOD3, ZNF792, GBA2, TIGD6, ZAN
